Organism: Xenopus tropicalis
Source: Alliance of Genome Resources disease annotations
Evidence codes: IEA electronic annotation

Associated genes (1):
- dalrd3 (DALR anticodon binding domain containing 3): implicated via orthology, IEA based on DALRD3 (Hsa)

Disease: developmental and epileptic encephalopathy 86
A developmental and epileptic encephalopathy characterized by severe and persistent seizures associated with EEG abnormalities beginning in the first few months of life, global developmental delay, severe motor deficits, dystonic movements, and dysmorphic facial features that has material basis in homozygous or compound heterozygous mutation in the DALRD2 gene on chromosome 3p21.31.
Identifier: DOID:0112220
Synonyms: DEE86; early infantile epileptic encephalopathy 86; EIEE86
Parent terms: is a early infantile epileptic encephalopathy; is a autosomal recessive disease; is a developmental and epileptic encephalopathy
